Relations of Homo sapiens RECQL in MSigDB transcription factor motif sets, through Pathway Commons

RECQL has its expression controlled by HIF1A; MEF2A.